GO term: icosanoid metabolic process
Species: Aspergillus nidulans FGSC A4
Database: Gene Ontology annotations
Description: The chemical reactions and pathways involving icosanoids, any of a group of C20 polyunsaturated fatty acids.
Identifier: GO:0006690
Synonyms: eicosanoid metabolic process; eicosanoid metabolism; icosanoid metabolism
Parent terms: is a carboxylic acid metabolic process
Child terms with annotated genes: arachidonate metabolic process (5)
Aspect: biological process
Evidence codes: IEA electronic annotation

Genes annotated directly (1):
- ANIA_06158 (MAPEG family protein): involved in, IEA

Further genes annotated to more specific terms (5):
- ANIA_03318 (uncharacterized protein)
- ANIA_05402 (uncharacterized protein)
- ANIA_08743 (lipase family protein)
- ANIA_09241 (uncharacterized protein)
- ANIA_10747 (putative Patatin-like serine hydrolase)
